Relations of Homo sapiens LAGE3 in curated interaction databases, through Pathway Commons

LAGE3 interacts with AHCYL1 (BioGRID) [PMID 22939629]; AKAP8L (IntAct/BioGRID) [PMID 32296183]; ANKRD40 (BioGRID) [PMID 33961781]; ANTXR1 (BioGRID) [PMID 33961781]; ATP12A (BioGRID) [PMID 33961781]; ATP1A3 (BioGRID) [PMID 33961781]; ATP2B2 (BioGRID) [PMID 33961781]; ATP7A (BioGRID) [PMID 33961781]; C17orf75 (BioGRID) [PMID 33961781]; CAND1 (IntAct/BioGRID) [PMID 21145461]; CCDC28B (IntAct/BioGRID) [PMID 27173435, 33961781]; CCT7 (BioGRID) [PMID 26344197]; CLEC16A (BioGRID) [PMID 36538041]; CNDP2 (BioGRID) [PMID 33961781]; CNN2 (BioGRID) [PMID 22863883]; CTSA (BioGRID) [PMID 33961781]; CUL2 (BioGRID) [PMID 22912744]; CYSRT1 (IntAct/BioGRID) [PMID 32296183]; CYTH4 (BioGRID) [PMID 33961781]; DENND11 (BioGRID) [PMID 33961781]; E2F1 (BIND) [PMID 12808131]; EGLN3 (BioGRID) [PMID 26972000]; EIF4A1 (BioGRID) [PMID 26344197]; EIF4A2 (BioGRID) [PMID 26344197]; ELOB (BioGRID) [PMID 22912744, 35831314].
LAGE3 interacts with ELOC (BioGRID) [PMID 22912744]; FAM118B (BioGRID) [PMID 33961781]; GINS4 (BioGRID) [PMID 22939629]; GLB1 (BioGRID) [PMID 33961781]; GOLGA6L9 (IntAct/BioGRID) [PMID 32296183]; GON7 (IntAct/BioGRID) [PMID 22912744, 31481669, 32296183, 33961781]; HEATR6 (BioGRID) [PMID 33961781]; HK3 (BioGRID) [PMID 33961781]; HLA-B (IntAct) [PMID 17353931]; HSF2BP (IntAct/BioGRID) [PMID 32296183]; HYKK (IntAct/BioGRID) [PMID 32296183, 33961781]; IGF2R (BioGRID) [PMID 33961781]; IKBKE (IntAct) [PMID 17353931]; ILF2 (BioGRID) [PMID 26344197]; INTS14 (BioGRID) [PMID 33961781]; KRT40 (IntAct/BioGRID) [PMID 25416956, 32296183]; KRTAP10-8 (IntAct/BioGRID) [PMID 32296183]; KRTAP6-3 (BioGRID) [PMID 32296183]; MAGEA2 (BioGRID) [PMID 33961781]; MAGEA2B (BioGRID) [PMID 33961781]; MAGED2 (BioGRID) [PMID 22939629]; MALT1 (BioGRID) [PMID 33961781]; MAX (BIND) [PMID 12808131]; MCFD2 (BioGRID) [PMID 22939629]; MCM5 (BioGRID) [PMID 26344197].
LAGE3 interacts with MID2 (IntAct/BioGRID) [PMID 32296183]; MIPOL1 (IntAct/BioGRID) [PMID 32296183]; MKRN3 (IntAct/BioGRID) [PMID 32296183]; MKS1 (BioGRID) [PMID 33961781]; MT1A (BioGRID) [PMID 22939629]; MYC (BIND) [PMID 12808131]; NDRG3 (BioGRID) [PMID 22939629]; NFYB (BioGRID) [PMID 26344197]; NUP43 (IntAct/BioGRID) [PMID 26186194, 28514442, 33961781]; OGFR (BioGRID) [PMID 22939629]; OSGEP (IntAct/BioGRID) [PMID 17353931, 22912744, 26186194, 26344197, 28514442, 31481669 and 2 more]; OTUB1 (IntAct/BioGRID) [PMID 26752685]; PDE9A (IntAct/BioGRID) [PMID 25416956, 32296183]; PDZD8 (BioGRID) [PMID 33961781]; PLEKHA4 (BioGRID) [PMID 31091453]; PLEKHJ1 (IntAct/BioGRID) [PMID 32296183]; PLP2 (BioGRID) [PMID 22939629]; PNMA1 (IntAct/BioGRID) [PMID 32296183]; POP7 (IntAct/BioGRID) [PMID 32296183, 33961781]; PPIAL4C (BioGRID) [PMID 33961781]; PRAME (BioGRID) [PMID 22912744, 33961781]; PSMB9 (IntAct/BioGRID) [PMID 32296183]; PSMD4 (BioGRID) [PMID 26344197]; PTBP3 (IntAct) [PMID 22575643]; PTMS (BioGRID) [PMID 22939629].
LAGE3 interacts with PTPN23 (BioGRID) [PMID 22939629]; PUM1 (BioGRID) [PMID 22939629]; RAB3B (BioGRID) [PMID 33961781]; RAB5B (BioGRID) [PMID 22939629]; RAD51D (BioGRID) [PMID 33961781]; RIGI (BioGRID) [PMID 32513696]; RNF114 (BioGRID) [PMID 22939629]; RNF214 (BioGRID) [PMID 22939629]; RPAP1 (BioGRID) [PMID 22939629]; RPS6KA1 (BioGRID) [PMID 31678930]; RPSA (BioGRID) [PMID 26344197]; RUFY1 (BioGRID) [PMID 33961781]; RUFY2 (BioGRID) [PMID 33961781]; SEPHS2 (BioGRID) [PMID 22939629]; SLC1A1 (BioGRID) [PMID 33961781]; SMS (BioGRID) [PMID 33961781]; SNRPF (BioGRID) [PMID 22939629]; SPRTN (BioGRID) [PMID 33567341]; SQSTM1 (IntAct) [PMID 20562859]; STK32B (IntAct/BioGRID) [PMID 32707033]; TAF1 (BIND) [PMID 12808131]; TCAF1 (BioGRID) [PMID 33961781]; TIPARP (BioGRID) [PMID 35439318]; TOM1L2 (BioGRID) [PMID 22939629]; TP53RK (IntAct/BioGRID) [PMID 22912744, 23455922, 31481669, 32707033, 33961781].
LAGE3 interacts with TPRKB (IntAct/BioGRID) [PMID 22912744, 31481669, 33961781]; TRIM23 (IntAct/BioGRID) [PMID 32296183]; TRIM27 (IntAct/BioGRID) [PMID 32296183]; TRIM55 (BioGRID) [PMID 31391242]; TUBA1A (BioGRID) [PMID 33961781]; UBB (BioGRID) [PMID 33961781]; UBXN4 (BioGRID) [PMID 33961781]; USP34 (BioGRID) [PMID 22939629]; USP5 (BioGRID) [PMID 26344197]; VCPKMT (BioGRID) [PMID 23349634]; VPS37C (IntAct/BioGRID) [PMID 32296183]; WDR11 (BioGRID) [PMID 33961781]; ZFYVE19 (BioGRID) [PMID 22939629]; ZNG1C (BioGRID) [PMID 33961781]; ZNRD2 (BioGRID) [PMID 22939629].
LAGE3 is affected by divalent metal cation (IntAct) [PMID 14681455, 27903914, 31481669, 33547416, 34614169].
LAGE3 is in a complex with CUL2 (CORUM) [PMID 22912744]; ELOB (CORUM) [PMID 22912744]; ELOC (CORUM) [PMID 22912744]; GON7 (IntAct) [PMID 14681455, 27903914, 31481669, 33547416, 34614169]; OSGEP (IntAct/CORUM) [PMID 14681455, 22912744, 27903914, 31481669, 33547416, 34614169]; PRAME (CORUM) [PMID 22912744]; RBX1 (CORUM) [PMID 22912744]; TP53RK (IntAct/CORUM) [PMID 14681455, 22912744, 27903914, 31481669, 33547416, 34614169]; TPRKB (IntAct/CORUM) [PMID 14681455, 22912744, 27903914, 31481669, 33547416, 34614169].